Organism: Mus musculus
Source: Gene Ontology annotations
Aspect: biological process
Evidence codes: IBA biological aspect of ancestor; ISO sequence orthology; ISS sequence or structural similarity

Genes annotated directly (2):
- Parn (poly(A)-specific ribonuclease (deadenylation nuclease)): involved in, ISS; ISO
- Tent4b (terminal nucleotidyltransferase 4B): involved in, ISS; ISO

Genes annotated directly: involved in, IBA (6):
- Exosc10 (exosome component 10)
- Exosc2 (exosome component 2)
- Exosc3 (exosome component 3)
- Exosc4 (exosome component 4)
- Exosc5 (exosome component 5)
- Exosc6 (exosome component 6)

GO term: poly(A)-dependent snoRNA 3'-end processing
Any process involved in forming the mature 3' end of a snoRNA molecule linked to prior polyadenylation of the 3'-end of the precursor snoRNA.
Identifier: GO:0071051
Synonyms: polyadenylation-dependent snoRNA 3'-end processing
Parent terms: is a sno(s)RNA 3'-end processing
